Organism: Homo sapiens
Source: Harmonizome dataset CTD Gene-Chemical Interactions
Set type: chemical
Association: gene-chemical associations by manual literature curation
Measurement: association by literature curation

Genes (37):
- MMP9 (matrix metallopeptidase 9)
- GRPR (gastrin releasing peptide receptor)
- CYP19A1 (cytochrome P450 family 19 subfamily A member 1)
- ERBB3 (erb-b2 receptor tyrosine kinase 3)
- TGFB1 (transforming growth factor beta 1)
- TP53 (tumor protein p53)
- MMP13 (matrix metallopeptidase 13)
- CYP2E1 (cytochrome P450 family 2 subfamily E member 1)
- ERG (ETS transcription factor ERG)
- PTPN1 (protein tyrosine phosphatase non-receptor type 1)
- B2M (beta-2-microglobulin)
- TMPRSS2 (transmembrane serine protease 2)
- CYP17A1 (cytochrome P450 family 17 subfamily A member 1)
- AKR1D1 (aldo-keto reductase family 1 member D1)
- ESPN (espin)
- SELENBP1 (selenium binding protein 1)
- CASP3 (caspase 3)
- DUSP1 (dual specificity phosphatase 1)
- FGF8 (fibroblast growth factor 8)
- CGB3 (chorionic gonadotropin subunit beta 3)
- MSTN (myostatin)
- RALA (RAS like proto-oncogene A)
- MMP1 (matrix metallopeptidase 1)
- TOP2B (DNA topoisomerase II beta)
- LHB (luteinizing hormone subunit beta)
- IGFBP5 (insulin like growth factor binding protein 5)
- JUND (JunD proto-oncogene, AP-1 transcription factor subunit)
- MMP2 (matrix metallopeptidase 2)
- STMN1 (stathmin 1)
- FOSL2 (FOS like 2, AP-1 transcription factor subunit)
- BDNF (brain derived neurotrophic factor)
- AR (androgen receptor)
- HSD11B1 (hydroxysteroid 11-beta dehydrogenase 1)
- INS (insulin)
- TGFA (transforming growth factor alpha)
- PSCA (prostate stem cell antigen)
- RAP2A (RAP2A, member of RAS oncogene family)

Gene list: Androgens
Link: http://ctdbase.org/detail.go?type=chem&acc=D000728
